Organism: Homo sapiens
Source: miEAA, HMDD precursor

microRNAs (1):
- hsa-mir-132

microRNA set: Angiomyolipoma
